Organism: Homo sapiens
Source: Harmonizome dataset GO Cellular Component Annotations 2025
Set type: cellular component
Association: gene-cellular component associations from curated gene annotations
Measurement: association by literature curation

Genes (49):
ATP2A1, TMEM109, HRC, CMYA5, ANK3, NANOS1, TMEM38A, FKBP1C, RTN2, JPH2, GSTM2, RYR3, ASPH, THBS1, AKAP6, SLN, HAX1, FKBP1A, NOS1AP, MRLN, RYR1, ATP2A3, KLHL41, CLEC18B, DHRS7C,
CCDC78, SLC30A7, S100A1, STRIT1, TMEM38B, JPH1, FSD2, ATP2A2, FKBP1B, CASQ2, CHERP, PLN, ITPR3, ITPR1, SRI, JSRP1, THBS4, SYNE2, TRDN, STIM1, CASQ1, RYR2, ITPR2, DMPK

Gene list: sarcoplasmic reticulum
A fine reticular network of membrane-limited elements that pervades the sarcoplasm of a muscle cell; continuous over large portions of the cell and with the nuclear envelope; that part of the endoplasmic reticulum specialized for calcium release, uptake and storage. (Gene Ontology, GO_0016529)
Link: http://amigo.geneontology.org/amigo/term/GO:0016529
